Gene set: MCM2
Species: Homo sapiens
Database: Harmonizome dataset Pathway Commons Protein-Protein Interactions
Description: minichromosome maintenance complex component 2. The protein encoded by this gene is one of the highly conserved mini-chromosome maintenance proteins (MCM) that are involved in the initiation of eukaryotic genome replication. The hexameric protein complex formed by MCM proteins is a key component of the pre-replication complex (pre_RC) and may be involved in the formation of replication forks and in the recruitment of other DNA replication related proteins. This protein forms a complex with MCM4, 6, and 7, and has been shown to regulate the helicase activity of the complex. This protein is phosphorylated, and thus regulated by, protein kinases CDC2 and CDC7. Multiple alternatively spliced transcript variants have been found, but the full-length nature of some variants has not been defined. [provided by RefSeq, Oct 2012] (NCBI Entrez Gene Database, 4171)
Link: http://www.ncbi.nlm.nih.gov/gene/4171
Set type: interacting protein
Association: protein-protein associations from low-throughput or high-throughput protein-protein interaction data
Measurement: association by data aggregation

Genes (1784):
GNAI1 TLN2 BLOC1S2 DDX1 NUCLEOLIN PLEC ARHGAP4 EEF1E1 EEF1A1P5 SEC31A ARFGEF2 PGK1 FLOT1 PHGDH OSBPL11 KRT2 SEPTIN11 RAB3GAP1 RAB11B CCND1 RPS6KA4 CAP1 SSRP1 RPL30 COPG2
BTAF1 STAT3 FUBP3 POLE2 RPS3 GCN1 ATP4A RPL38 PLEKHA2 XRCC5 MCM6 KRT1 SPATA7 IDH2 PUM1 RPL23 CDC23 VAMP3 PSMD7 CHD4 PRKACA EPHB2 COLGALT1 CILK1 FGD4
GAPVD1 SEPTIN8 BAZ1A SLC25A33 MDN1 ARL2 GMPS IPO5 PPP2R2A RAD21 KIFC1 TBP TUBB8 MAP2K3 CUX1 MAPK7 MSN ANXA5 RPL31 IQGAP2 TRIM24 DDX21 PPT1 CDIPT CSE1L
RPL7A ARF4 BRCC3 EXOC8 ITGB2 VTA1 ARL1 TALDO1 RPL13 RPL12 DCAF1 RAB35 ATP6V1E1 ERBB3 CIB1 CHMP1B VPS33A PYCR1 CTSH RPA2 USP39 PA2G4 BABAM1 CCL2 PTBP1
VPS39 PDLIM5 PPM1A SIN3A RAE1 SAR1A HP1BP3 PHF5A MAD2L1 ZYX SNX8 LTA4H RANBP1 NRDC RSRC2 VPS54 LRRC8C CENPV WDTC1 IKBIP TUBB2A VPS29 CHD3 COG4 UTP18
TNPO1 H2BC17 BLVRB HYOU1 WARS1 VPS33B PMF1 TOP1 RAC2 KIF5B CLIC2 PLEK2 RAD50 ATP5F1B SLC2A1 PKP3 DNMBP ANP32B CAT UBA7 SCFD1 DNAJC7 ACTN4 LARP1 NTPCR
SRP9 STX4 GTF2H1 DYNLRB1 RCC1 HDAC1 MRPL19 GRIPAP1 GOLPH3 AP3S1 NIBAN2 NEK9 RPS18 LAD1 ALDH2 SDCBP RSU1 P2RX4 SRSF3 CHMP1A SEC23A ILF3 PSMD12 ORC2 RPS2
NDUFS3 NAP1L1 HADHB PTPN6 PRKAG1 PITPNA ATP2B4 RCC2 CLTC RAB8A EIF4A3 RAB33B POLR1C CSNK1D PLEKHA5 RAB10 CYRIA GOLIM4 ARFGEF1 HNRNPA1 ZWILCH DNAJC9 MSH6 AP2B1 CCNA1
HSPG2 COG3 ATL3 MCM4 EDC4 USH1C BLOC1S6 ATXN10 NRBP1 RPS13 PCNA MAPK1 RPS11 DST NDUFA5 PMVK CNTN2 RPS6KA2 XPO4 CDC42BPB HBZ PSPC1 ARFRP1 SNU13 VPS16
PHLDA2 FKBP8 DECR1 VPS45 IDI1 RAB43 ARHGEF10L RAB1B HNRNPU MATR3 STARD7 HNRNPA0 MYO18A CTNNA1 DOCK8 EIF3L AIMP2 WLS PRKAA1 APOBEC3C MTOR TLN1 CNOT1 GRK3 MAPK13
GBF1 MYBBP1A GALC ARHGEF1 LIN7C PIK3R1 ELL TSLIG3B HSP90AB1 H1-2 ATP1A1 DDX47 BNIP1 STX12 LARS1 PI4KA TGM2 ATXN2L ATAD3A TCEA2 SH3GLB2 ACTN3 CDC5L PSMD1 UBE2M
AP1M2 SNRPF SUPT5H RPS8 PSMA7 CIRBP ARHGEF6 RBX1 TJP2 NIBAN1 ELMO3 LSM3 NAT10 EIF4G3 NDUFA10 SPC25 ITGAV GTF2I CYRIB MAPRE1 SELENBP1 GTF2B RPS16 ACTN2 EIF2S1
PITPNM1 NKIRAS2 SNRPB ARL8B SPAG17 PRDX3 TRAPPC3 VPS4B RPLP0 UIMC1 GADD45GIP1 HNRNPC SMARCA4 MVP TUBA1A AP1G1 OGDH ARL8A H2AZ2 YWHAE SCAMP1 PKM LYPLA1 SHMT2 SF3A3
UCHL3 ALDH1B1 PPIA HNRNPAB FGD3 CCT3 PDIA6 PRIM2 ASAH1 TIMM50 CDK1 RPS6KA3 SEC61B STK39 SF3A1 DDX3Y MCM10 ACAP2 PPP5C PPP2R1B RAB19 MRPS34 RAD1 GNB1L LMNB1
ATR CCNA2 DDB2 PCM1 PIK3R2 UBE2N RAN PELP1 SYNCRIP NRBF2 NUP93 LCP1 AFG3L2 SRSF6 SERPINH1 COPG1 FIG4 WASL MARK2 SRP14 RPS5 CDKN2A HNRNPH2 EIF2D BMP2K
RANGAP1 DDX4 VPS4A CAPZB AGFG1 SNX14 RPL36 NEK6 LAMP2 HSD17B10 GNA12 RSF1 HCFC1 HNRNPH3 HTT RPL4 RPS28 UFC1 USP7 DOCK5 PSMB1 ACTR3 S100A8 ELMO2 GART
PDS5B PRMT5 HMGB1 TTC9C RUVBL1 TOPBP1 TP53BP2 PRKAB2 LMAN2 SMCHD1 DNAJA2 SMC2 PFKL ASF1A CD2AP RHOT1 ANXA3 TBC1D17 GSTO1 LDHA CNN2 ARF1 AMBRA1 THRAP3 EPRS1
GNAL SCRIB CLTB SMARCD1 DIMT1 ITGA4 EEF1A1 C1QBP XPOT GRK2 GSTK1 CKAP5 KIF4A UBAP2L PLEKHG3 MOB1B PSMB6 RTCB SMAD4 TUBB1 PSMA3 RHOT2 PSMD11 EXOC3 RHOF
CNPY3 VPS37B IQGAP3 RPS15 H1-5 YWHAH SYNE2 EIF6 PIN1 SH3GL2 CLTA SF3B1 PSMD2 DKC1 OSBP SURF4 CCAR1 ALDH7A1 RPA1 ABCF1 RPL24 RHOA SLC7A5 EEF1G STAMBPL1
PDAP1 DDX42 SCARB2 G3BP1 H4C6 MEMO1 GIGYF2 PDCD6IP ORC5 PRKAR2A MAP2K4 RINT1 SLC25A5 IRF9 RBM39 TFRC LZTS2 CPSF1 DIDO1 SKP1 DNM3 RPL26 AKT1S1 EIF2B3 GSK3B
RAB14 SIPA1 RPL35 LDHB WDR43 SMC3 BLOC1S1 RAD52 ABLIM3 KARS1 IQSEC1 PSMC5 ATP5PO RPL19 PUF60 EFTUD2 SMARCC2 MYH10 BIN1 CISD2 GLUD1 SNRPD2 CORO1C SEC61A1 POLA2
RHOG ABCD1 RTRAF SEC61G SHD GOSR1 PHB2 ERLIN1 AP2M1 LIMA1 PRRC2C USP15 CAPNS1 DNAJB1 RPL27A TUBB SH2D3A AHNAK LSR MRE11 PSMA2 CLGN H2AC6 RBM14 PSMC3
DLD H2BC11 SMC1A RAB18 UBA5 TTLL12 RBM12 HEATR3 HSPA9 HNRNPF PDCD5 NDUFA9 H2AC4 PLA2G4A CDC42SE2 PPA2 APEH SART3 TIAL1 PPAN YBX1 COPE ARHGAP17 ERGIC3 RAB23
HMGA1 RSL1D1 SSB PDS5A RAB2A PSMD9 HNRNPH1 TPX2 PDCD6 HSP90AA2P TUBB6 CBX3 PRIM1 ASF1B CDK4 MACC1 STX5 SPTBN1 ATRIP STIP1 ZWINT LYN CAND1 SCFD2 CAMK2D
FAF2 TCEA1 ATP6V1C2 CYFIP2 PRPS2 CPNE3 KIF2A HSP90B1 HSP90AB4P SNTB2 SEPTIN10 ATP6V0D1 RAP1A EIF4A1 MYL12B MTHFD1 FAU RGS7 EIF2B2 IST1 RPL5 COMT KPNB1 XRCC4 NRF1
ZFPL1 WDR77 H2AC1 ACTR2 DHX16 EPS8 STAT6 SH3GLB1 KIF5C DNM2 SEC22B VPS28 SEL1L ARF6 SMAD2 DAZAP1 RAB9A GTF3C2 APPL2 LGR5 HNRNPK PFN1 AIRE ORC6 STAT5B
AIFM1 SNX7 EIF2B5 TRAPPC4 ASNS TARDBP RFC5 VCP RPS23 HADH WDR36 PPP1CA SNAPIN SNW1 COASY RACGAP1 ATP2B2 MSH3 TXN LMNA ACOT8 PLAA RBM4 VPS35 RANBP9
HEATR1 PNP SYK EIF3H MGMT QARS PSMB2 FIP1L1 RABL2A NARS1 CTSA RMND1 KRT8 GOLGA7 CLIC5 ATG7 NOP58 TAP1 TFG DNMT1 MOSPD2 TAGLN2 SCAP RARS1 MYO1F
DDX51 EIF3F PSIP1 ASPSCR1 KCTD12 CAPN2 EIF4G1 CAMK2G BAG2 RPS6KA5 PDCD4 SNX15 KIF1A MAN1B1 SUB1 VPS26A ALG3 PSMA1 IGHG1 RPL6 ILK SSBP1 MAP1S PRKAB1 SCAMP4
RAB1A FLNC ECHS1 AFDN TMED10 FKBP5 UBE2L3 ATM NAPG TUBGCP2 RAB5B DHCR24 POLR2B CDK11A VAMP7 KIF11 HNRNPA2B1 TECR SNX1 GOPC RASL11A APEX1 GOSR2 VAV2 PPP2R1A
ADAMTSL4 M6PR EIF5 RBM3 STX17 IGF2R COPB2 AP2S1 ABRAXAS2 DBF4 TK1 SQOR STON2 IGF2BP3 CNOT3 RPS26 ZMPSTE24 SLIRP NPM1 ARHGEF26 TRIP13 MORF4L1 PTP4A1 ACSF2 MRTO4
RTN3 ALYREF HGS RFC3 EIF2B1 EPS8L2 TRIM28 RPL7 ADNP SLC3A2 CSNK2B CHI3L1 DCTN2 PITPNB VPS25 PLS1 MCMBP POLE GNA11 MACF1 SARS1 LEMD3 GRB2 TAOK3 SMARCA2
NF1 MPP3 PES1 NUP88 KTN1 WDFY1 RPLP2 NAAA TMED1 MCM9 ARL6IP1 SUN2 RALY CAPZA1 CTTN PSMC6 RANBP2 DUSP3 RPL14 HNRNPDL BABAM2 MIF SEPTIN7 PABPC3 CELF2
RAB6A BOLA2 AURKA ARAP3 ACTG1 FZR1 YWHAZ STT3B ACTC1 ABI1 ATP6V1B2 ATP2B1 SNX4 ORC1 RACK1 SLC25A13 ARPC3 KLC4 RPL11 AIMP1 YWHAB GALK1 ARAF PDHB RAB20
HIP1R TJP1 NUP188 TFAM OSBPL3 VCAM1 RPL10 PABPC1 PTPN1 RAB5A ANXA2 STX3 EXOC7 POLA1 SET ILKAP NANS MRPS28 EPB41L5 TBC1D10B OCIAD2 ITGB1 SGK3 SNF8 PPP2CB
U2AF2 BET1 IPO7 SIPA1L1 JCAD EIF3I FRMPD3 FLOT2 DYNLL1 KANK2 KNTC1 GNAI2 CLN5 SNRPE RABEP1 OSBPL8 CDK6 FEN1 ROCK1 FDFT1 RUFY1 DARS2 ULK3 LAP3 FN1
CAB39 VAC14 DCAF11 SF3B3 ATP6V1H PPA1 PSMD3 DYNC1LI2 PAFAH1B2 ABRAXAS1 ESYT1 BUD13 EEF2 FERMT3 PSMG1 DDX17 SCYL1 NAPA NUDC HDAC5 PTK2B IDH3A EPS15 UBE3C UHRF1
SRSF9 MARVELD2 TARS1 PSMD6 TSC1 PRPF4 GAPDH FUBP1 SNX5 CAPRIN1 EGFR MAPK3 CTNND1 VASP MSH2 PKP2 ATP1A2 PLEKHA7 XRCC6 IPO8 PTPN23 ATG3 PSMG2 EPHA2 RPL15
GNAO1 ATP5F1A TNK1 WASHC5 RPA3 SNX17 IPO4 SLC25A12 MTREX NOP2 HMGB2 PLA2G4B ARHGEF2 POLR2A YWHAQ YARS1 PRKAA2 CHMP4B EXOC4 TEC PPP4R3A KDM4A HOOK1 KLC1 SNRPA1
GNA13 NACA KEAP1 YES1 GNB1 BAG6 RPL18A SERPINB8 HNRNPA3 HLA-C LRCH4 CSNK2A2 PPP2CA CLPB PSEN1 STRAP DHX30 OSBPL10 MIOS DDB1 PPP1R7 TUFM TUBB4A USO1 TGFBRAP1
UBA1 PSME3 COG5 HSP90AB2P CCT4 VIM FLNA BROX PKN2 LANCL1 KHSRP RAB3GAP2 MYO7B TOMM34 DOCK6 CDC42 CUL4B VRK1 ATAD3C STAG1 ARPC4 UFM1 ABR LMO7 CHD6
GM2A DYNC1LI1 ETF1 POLD1 UBL5 ALDOA NOMO1 PAFAH1B3 CCT6A MCM3 EEF1D JUP ACTBL2 PIK3R4 HAT1 RFC4 KRT18 HBG1 CLPX COPB1 PSMD13 SFPQ SLC25A24 FLNB PRDX1
ERBIN PSMA5 CCT7 LRP10 SNPH KRT19 HARS1 GNB5 RBBP7 IKBKB VPS52 PICALM CTNNB1 ORC4 MOGS BYSL HBA2 DDX3X LPCAT2 CHMP5 IKBKE NAMPT NSF EEF1B2 CDKN1A
HOOK2 SND1 ERLIN2 RABAC1 SNX3 FKBP14 JAK1 UCK2 CACYBP MYO1E RNPEP CDK5 DCTN3 SCCPDH TBC1D15 MCPH1 AP3D1 NASP RPL23A DCAF5 INPPL1 DCAF17 GFPT2 GFPT1 DMAP1
CLASP2 PPM1B PLEKHF2 PDCD10 PRAF2 MVB12A TUBB4B AGPAT5 SUMO1 CSNK1A1L EXOC2 PYCR2 SDAD1 XRN2 HAUS1 CNOT11 H3-4 MAPK8IP3 LASP1 CPT1A SNRPA CAPN1 GPRC5A PTK2 EXOC6
DHX9 ENO1 MARS1 RPL18 GABARAPL2 SARNP THOC2 TNPO2 NSMCE3 ARHGAP18 VTI1A PICK1 AP1S1 ACAT1 GAR1 RIMS1 SNRNP200 TSG101 SMARCA5 ATP6V1A MAPK14 AP2A2 TTC7A EIF3C HBD
LRPPRC LSM12 RHEB ZW10 CHCHD3 YKT6 PPP1CB NUP50 TAOK1 PSMB3 HSPA5 CTPS1 CUL4A ADRM1 NAA15 EPS8L3 PLK1 RAB17 MYO1C RAD9A TBC1D9B G6PD AP3M1 VPS36 HSP90AA4P
MAPKAPK3 TRRAP LGALS1 TAP2 MACROH2A1 PLEKHH1 MMS22L FASN HBE1 KIDINS220 RPS25 DHX15 NUP214 PPP1CC HSPB1 RPS10 ANXA11 DDX6 KAT7 RPS19 HUS1 MYL4 POLR1A CARD9 TTC19
NF2 NONO MOB4 KIF20B UBE2NL WRN ANXA9 SEPTIN2 CDK2 SYNJ2BP RFC2 RAVER1 BRCA1 DNAJB11 MCM7 QKI BAZ1B TCERG1 PSMB5 ACP1 LMNB2 ABCE1 GOLT1B ING5 SDF4
GNAT3 SNRPD1 RAP2B MACROD1 NRAS HSPA1B ATP2A1 TERF1 AHCY STXBP2 CSNK2A1 H1-4 FERMT1 TIA1 WASHC2A DDOST MRPS23 PIK3C2B CANX DYRK1B CAD PRMT1 MDM2 NEU1 RAB25
GNAQ KRT9 SEC24C CYFIP1 DNAJA3 SMAP2 ANKHD1 GP1BB ATAD1 PARP1 PFKP CHEK1 OPLAH CDC45 ARF5 CPLX1 HAUS3 TOM1 BCAP29 CARS1 RUVBL2 NCBP1 DNM1 ATP2A2 SHB
MAP2K2 HSD17B4 SMARCE1 EXOC1 TUBB3 RPL8 SACM1L ARL5A HBG2 TONSL ACTN1 USP8 NEDD1 RRM1 PRR4 PLOD1 KRT16 IMMT COMMD3 TUBAL3 BLM EMG1 ARHGAP1 SCAMP2 MYOF
TPM3 NDUFV2 RBBP4 YIF1A NOP56 GOLPH3L IQGAP1 PFDN2 YTHDF2 RPL10A MYH9 PSMA4 LSG1 XPO1 RAD17 KPNA2 DOCK1 RBMX SFT2D3 DTX3L PRKCD EIF5B LAMTOR3 SF1 OGDHL
STOML2 ECSIT SRSF2 DGKK LAMP1 BCLAF1 DHCR7 KRT10 MYL6 SUGT1 EIF3E WASH2P ACOT11 ECPAS GSTP1 NUP155 ANKRD17 VAMP8 BLOC1S4 STARD10 PAICS MON2 EXOSC9 PHB1 GANAB
VAPB ARAP1 ZC3H18 RPS14 RIC8A COPZ1 ARHGAP35 ATP5ME ACACA AKAP8 AP1B1 NDUFS1 IDH1 GAA CCNB2 CSTF3 PPID AIDA UBR4 APP ST6GAL2 PSMC4 CLNS1A PHC2 SRI
PRKCB CDKN1B ZFYVE1 PCBP1 CDK7 CNBP TBC1D1 WDFY3 TERF2IP HAX1 BCAP31 SMC4 BZW2 STX7 RAP1B ADK MDH2 EEF1A2 CSDE1 IPO9 SEC63 WASF2 SIGMAR1 PGM1 AKR1C1
RAP1GDS1 ADAM10 L3MBTL1 CTPS2 MRPL43 TPP1 MTA2 PTPN11 SNX13 HADHA PTPN9 CLCN7 GARS1 STK38 CCT2 CNOT10 POLR2C STMN1 PACSIN2 UNC93B1 RPS9 RPL28 VCL LPCAT1 DLST
AP3B1 ADD3 H2BC12L SFXN1 TXLNG EPS15L1 IPCEF1 CYB5R4 RNH1 PRKACB SNRPD3 TXLNA SLC1A5 SNX2 ILF2 EHD4 S100A7 TBC1D4 PABPC4 STAM EXPH5 APOE HK2 BLOC1S5 UPF1
ATP6V1D EPB41L2 MAP4 ROCK2 TELO2 PGAM5 ATP5F1C CCDC50 MYO6 EIF2S3 REPS1 NAA38 ERGIC1 EIF3K UBC AK2 ALAD RAB13 MSI2 TCP1 CDC42BPG VDAC2 EPN1 SUMO2 TYMS
HIP1 ITGA5 RPL3 RAB21 SNX9 SEC23B FUS ZNF185 LYPLA2 AKR7A2 NUP210 DDX18 NCKAP1L HSPD1 ST13 EP300 HNRNPL RRAS2 USE1 FNBP1L RPL17 OXSR1 PRKDC SAR1B HNRNPUL1
ATP1A3 RALA SERPINA12 SCP2 NCAPG U2AF1 AP2A1 C10orf90 HNRNPD RAPGEF4 PHLDA3 LRBA FBL PCMT1 SNX27 AGK VDAC1 SLC25A1 ACSM3 EIF4A2 RPS6KA1 RPS24 NAGLU STARD5 STX18
LONP1 BUB3 EIF3A KIF2C PRPF19 EIF3D STXBP3 SNAP23 ITPK1 DOP1B DAXX ACLY RPS7 RAB7A SMARCA1 IGF2BP2 CCNC KRT5 CDC7 ERGIC2 CALM1 IARS1 KRT31 ANXA7 HSP90AA1
ARL15 EMD ACTG2 RPN1 PTGES3 DDX39B SNRNP70 KRT6A KHDRBS1 RAB5C ALDH1L2 VIPAS39 RIN1 STAT1 RPS4X CASK NECAP2 CALR ANXA4 LGMN ARCN1 CHP1 PLS3 YWHAG PPP1R12A
FSCN1 SEPTIN14 MCM8 TTI1 RPL13A ETFA SH3BP1 PPIH NUDT21 PCBP2 CORO1B TRAPPC5 PRDX4 MPP1 PDZD8 RPS21 CHMP2A DNM1L PPIL1 APRT GNAI3 HACD3 RPS15A STOM CDC37
RPS27 CTSD HSPE1 RPS6 FKBP4 BAIAP2 PLIN3 IKBKG DRG1 DTNBP1 CPSF7 ATP1A4 ACOT13 MAPKAPK2 ESYT2 SPECC1L ANKRD11 NHP2 CPNE1 SDHB MRPS6 WASHC4 HDAC2 CLIC1 GLRX3
XPO5 EPB41 CSNK1A1 EIF2B4 RABL3 ATP6V1C1 SRM SUPT16H GALE URGCP TOP2A USP9X SFXN3 ADSL COPA EBNA1BP2 VARS1 DDX5 RPS20 HLA-B SNX12 EIF4E RPSA PLEKHA1 MORF4L2
FARSB GDI2 ANAPC7 VPS18 PSMA6 SLC25A3 SEPTIN9 DAB2 GLYR1 NCSTN DIAPH1 SLC30A9 PCYOX1 SDHA RRAS ATP2A3 LARP7 VPS11 ATP2B3 RCOR1 RPL22 PPP1R9B ATP6V1G1 FLII ALDH9A1
ITSN2 OLA1 RIF1 KIF5A EIF4G2 DYNC1H1 RALB CADPS2 PRDX2 PRDX6 TRAP1 ANKFY1 OTULINL ORC3 TNFAIP8 CORO7 DGKQ CYCS AARS1 CCT5 PCTP PDHA1 ANXA6 ATG5 ARHGEF7
ESD DEK RB1 ACO2 TM9SF1 ELAVL1 PRPF3 KLC2 PRRC1 CDC6 TUBA1C NDUFA2 ATP6V0C GNAS DPYSL2 SFT2D2 MRPL13 CFL1 DNAJA1 EIF4H GTPBP1 UQCRC2 IGF2BP1 BCCIP DDA1
GINS3 FAR1 ANXA1 H2BC13 TPR ALDH18A1 HSPA8 CKAP4 NQO1 XPO7 CBL TKT HSPA4 VPS51 SMARCB1 RPL29 SRPRA HNRNPM STAT5A DYNC1I2 SNX6 MBNL1 EIF3B GBA1 RPS3A
EHD1 LRRC59 SRSF1 MCM5 CCT8 SNAP29 RABL6 STX16 SMARCC1 PSMD14 DARS1 SWAP70 GRTP1 HNRNPR CPSF6 TMPO GEMIN5 CBR1 GTPBP4 NUP205 PSAP RAC1 IMPDH2 CHMP6 NSUN2
RPL21 DBN1 SCAMP3 EXOC5 VAPA RANBP17 ARHGAP8 STEAP3 MAPK8
